Organism: Homo sapiens
Source: ChIP-Atlas target genes
Method: ChIP-seq peaks within 1 kb of the transcription start site, averaged over public experiments; at most 1,000 genes are listed

Genes ranked by mean peak score (1000):
NPAS4 H4C11 HTR5A XKR7 H4C12 H4C15 H4C14 H1-2 H2BC5 H1-4 H2BC18 H3C13 H3C14 H3C15 H4C3 H2BC21 H2AC20 GLRA1 H4C5 H2AC21 INSM2 SNAP25 H3C2 EPHA10 SCRT1
CPLX2 SST H2BC12 H2AC12 H4C1 H3C1 H2AC11 H2BC11 H4C4 H4C2 IQSEC3 CELSR3 CYB5R4 EEF1A1 H4C8 NAT10 L1CAM H2BC4 H2AC6 MAPK8IP2 H2BC15 H2AC15 FLOT1 KRABD2 IER3
PEX39 CALM2 MRPS18B PPIA SCAMP3 SCRIB H4C9 H3C4 H1-3 H2AC19 H2AC18 H3C7 POLG2 MOV10 ZC3H10 AKAP8 H3C10 EIF4A2 MTRNR2L8 H2BC26 H2AC25 ID1 H2AX AMDHD2 H4C16
H3C11 PRKRIP1 SUMF2 TAF1D BKGD PSMG1 H4C13 DNAJB14 SNAPC5 NRAS KLF6 SGSM3 H2BC17 H2AC17 CD68 PABPC1 HPCA DDAH2 HNRNPH1 SLC38A2 EIF4A1 PGK1 POFUT4 RAB37 RIT1
EXOSC6 VEZF1 C18orf32 GPN2 EIF1 E2F3 H4C6 H2AC4 CCDC138 NEUROD4 STMN1 TLCD1 B3GALT4 SECISBP2 DVL2 FAM131A H3-7 SLC39A10 SYNRG RHOB MTRNR2L2 DHRS11 ZSCAN31 FUS BTG1
SP3 RPL41 HEXIM1 HES3 HNRNPU H3C12 CSKMT ZNF34 H2BC14 H2AC14 LENG9 H2BC9 H2BC7 H2AC7 MTHFD2 UBC C11orf98 SCFD1 TMSB10 MTFR2 HSPA8 SACK1E CFAP418 PTP4A1 C6orf62
ABCA7 GTF2IRD2B NPM1 C5orf24 TPT1 CUL7 ZBTB37 CHMP2A TMEM120A SFPQ MAT2A SRSF2 MFSD11 TTLL3 EIF4G2 SRSF7 GTF2A2 SRSF6 NANOS1 ZNF217 TUBA1B INPP5E TMEM240 DDX5 PDF
KLF7 HNRNPA1 CBX5 ING5 WBP1L FOS ZCCHC7 PYGO2 MRPL53 LOC101928120 TRIM27 UBB PRDX1 H2AC16 RGL2 CXorf38 MAN2C1 MATR3 SIRT7 H2BC6 TSSC4 POMZP3 EDC4 COX20 HSP90AB1
SRCAP LOC730183 INTS6 H1-5 H2BC13 H2AC13 LMNB1 ZNF513 RBM4 PCBP2 ZNF653 JUNB UNK ATF4 CAP1 ANP32E TUSC2 XPO1 FLOT2 CKS2 SRSF5 SLC3A2 VPS28 DNAJC9 ATXN7
DDIT4 IVNS1ABP TMSB4X H3C8 H3C3 DDX3X ANKRD13D ZBTB25 ZBTB1 HYI EIF3A H3-3B PKM NFYC TSPAN31 B2M H2BC8 H2AC8 TAF9B NUDT17 CIRBP H2BC12L CYRIB BSCL2 HIVEP2
DONSON UFSP1 SETD6 POM121C LUC7L2 HNRNPA2B1 CBX3 TUBA1C SELENOH TSTD1 TRA2B CUL9 GPR137 CDH24 BORCS5 HEXIM2 TMED1 H2BC3 CCNL2 IMPDH2 BARHL1 REEP3 JMJD1C ADNP ZC3H6
H2AZ1 ST3GAL3 DIDO1 TMEM230 NKIRAS1 PNMA1 NUCLEOLIN RPL6 DAPK3 ADK RBMX HNRNPF TMPO PRKAG1 MYG1 JUN H2BC10 RABGEF1 CSNK1G1 GTF2A1 COX18 KTI12 MRPL28 SSH3 TAF10
C19orf53 NABP1 DDX21 MYLIP RPL15 GJA10 MPV17 WDR4 HMGN2 EGR1 SLC1A5 CHEK1 PAN3 LOC100287896 LIPT2 ZNF143 PPM1A PRRT2 D2HGDH PIP4K2B GLS GSTA4 CD320 ZFAND5 NOP2
GALE ACTB EEF1AKMT1 MXD1 ECI1 ATF3 KPNA2 HNRNPA3 FDX2 SIPA1L1 RMI1 HNRNPK EPM2A MCL1 ATAT1 P4HA1 ZNF587 RPLP0 PABPN1 HAPSTR1 ARRDC3 TMEM223 DHX15 ZBTB2 KANK1
NDST2 SRSF10 VARS2 CSE1L SRSF3 RPL10A NFYB MARCHF7 BMPR1A PAK2 GABPB1 STK17B MAN1B1 JPT1 DDX19B AARS1 MBNL1 CDK1 TOB2 CTPS1 HMGB1 CCNDBP1 ANKRD12 PDE1B SYNCRIP
TUBB4B ZBTB4 POLR2A CCNL1 UBE2D3 TAF15 ATP2A2 FMC1-LUC7L2 FMC1 DUSP1 MYL12A NUCKS1 USPL1 COMMD10 AMD1 FBXL5 CNBP SRA1 MSH4 POP5 EPN1 AGBL2 WDR43 PNRC1 PBLD
HNRNPH3 RPS2 THOC6 HCFC1R1 WDR27 NUP153 C6orf120 TRAF7 MED17 POLR3D PCNA GANAB CALM1 RPS3A TFRC PCIF1 OARD1 NFYA FBXO22 HSP90AA1 RCCD1 MTIF3 ARSD ZC3H4 RABIF
GRAMD2A DRC8 PABPC4 RPL9 LIAS KMT2E HMCES RCC1 PACS1 ZNF367 STRADA FLT3 CDCA7 TIMM13 FBXL17 ANP32B RNF220 SNX14 CLK1 APOLD1 SLC39A9 RPSA ERH SERF2 DARS1
TMEM179B GTF2IRD2 EZR OGA ANKHD1-EIF4EBP3 ANKHD1 ACTR2 PLPP5 GDI2 SELENOO DDX17 RAD23A SMC4 PANK1 CPNE9 ZNF638 SF1 IFT80 USP21 SEPHS2 ZNF730 BZW1 BCAT1 HNRNPD TRIM37
SREBF1 ACOX3 EHMT1 TAPT1 NFE2L2 H1-10 DUSP28 CCDC85B ANKMY1 SNX5 MGME1 ICA1L MND1 GSTO2 COPB1 SERINC4 HYPK FTH1 AHCY VPS39 TMX4 USP22 ARPP21 YWHAG SETD5
RDH11 HIPK3 MRPL24 NFKBIZ IL10RB ACTR3 SCAF8 NEU3 TMEM267 RNF225 HMGB2 RPL12 LRSAM1 TTC33 SIRT4 PHF1 PCBD2 PAIP1 TGFBR2 PPP1R35 XXYLT1 RFX3 CDK11A PCK2 NRL
FBXW4 XBP1 PPFIA4 PFN1 LRP2BP ANKRD37 HNRNPAB MDM2 MKNK1 EIF4E DPH7 CAD PMAIP1 SLC7A1 VCP MAGEF1 ARL6IP1 MAPK1IP1L SETD7 BAG2 POGLUT3 GAPDH PTMA TUBB RPL5
APTX TMBIM6 SLC7A5 CARS2 WDR1 ZNF35 ZNF124 XPOT PAIP2 TAX1BP1 MMP24OS MMP24-AS1-EDEM2 ZNF561 ATL2 GPX1 CHD8 SFT2D3 KAT7 ABTB1 ING1 JMJD7-PLA2G4B JMJD7 RPL3 SYCE2 YBX1
POLB MORF4L1 DNAJA1 RFTN1 MT1E GDF15 ATXN2L NXF1 MAGOH RBM12 CPNE1 ACIN1 KLF2 TOP2B BRD2 ALDH3A2 WRAP53 TP53 ERBIN SET HECTD2 C5orf15 B3GAT3 ZC3H12C PRSS12
FABP5 KLF10 SNRNP200 ETS2 PCF11 FTL CABYR JUND TYMSOS TYMS EXT2 KIAA0232 DENND2D GNAQ ARL5A RAN EP300 CCDC97 ALDH16A1 SENP6 MAP3K2 WDR74 CORO1C AZIN1 ODC1
NASP YY1 NUP62 NUDCD2 IL4I1 HMMR ENO1 CRTC2 CREBZF ATF5 EIF4EBP3 ZFP69 NSD2 HNRNPA0 GGNBP2 TBC1D5 RSRP1 FAM53B PIGW MYO19 RPS19 AMH TASOR CCAR1 EDEM1
ZBTB5 RBKS FAR2 BABAM2 RCN1 SLC35B2 SLF2 PRR12 MIER1 ID2 SUB1 PDCD6 CDKN2A RERE VWA7 LRP8 MRPL12 MCRIP1 CLSPN HNRNPR NOLC1 IRF2BP2 ZFR TEDC2 PDE7A
AGO3 GTF2I ATP2C1 SLC4A7 RPL10 MEF2C ITGA4 SELENOI ADGRF3 NOL7 CD164 DDIT3 CS ZNF766 UBXN4 EPC1 CDKN1B RPL21 RRP36 IFRD1 GPAA1 PKNOX1 MBP PDP1 RPS6
EIF5A TARDBP PPIF DYNC2I2 PRR7 BIRC6 HSPA4 TCTA RHOA OSBPL1A STRN3 AP4S1 KPNB1 ACYP2 ZKSCAN1 RTL10 GNB1L ZNF706 SEC31A ZNF93 NUP210L HBQ1 CCNI MCCD1 RCC2
LCOR RBBP6 HP1BP3 C11orf65 CFAP53 TMF1 ADAM10 GPSM3 ELF2 EIF5 IPO4 PLK2 GMPS DECR2 LAT2 GCN1 ZNF24 RPL17-C18orf32 RPL17 ETAA1 ZNHIT2 RNH1 RPS7 MT2A USF1
UHRF1 FKBP11 GMEB1 CITED2 SDHAF2 CPSF7 ZNF627 SMAD1 N4BP2 SLFN11 TRNT1 SLC25A3 RNF38 WDR83OS WDR83 YWHAZ UNC119B TIA1 SULT6B1 CEBPZOS PRNP BTF3 ERF WAPL RNASEH2C
MCM7 AP4M1 EIF2S2 POU2F1 CLDN4 TULP3 SF3A3 PNRC2 CIPC PSAP BACH1 ZBTB35 RFX1 IRF2BPL NDUFB2 ZNF83 CDC42 IREB2 GMPPB TRAPPC14 ZNF253 MTF1 CTNNAL1 SLC27A3 CHAC2
C19orf48P ZFP36L2 RYBP ROMO1 NFS1 SINHCAF BCLAF1 PSAT1 FASTKD4 PDXDC1 C9orf40 PCBP1 CREM BTG3 ARHGAP22 RIF1 ZNF718 PHF19 NCOA5 ATP13A3 RPS4X PNN FBXO11 TOB1 TAOK2
CD2BP2 G3BP2 CETN3 VRK1 JADE1 TES PUM2 WBP4 MRPL40 LEMD2 HIRA ELF1 SCAF11 LDLR ZNF3 POLR3E IPO7 NARS2 CCT2 AJM1 FOXN2 SLC25A6 PSMB10 NCLN MACROH2A1
KRT19 HASPIN RAD23B PPRC1 RPL22 HNRNPM BMP2K ATG10 VPS26C MEX3C TBK1 NUFIP2 NCOA4 SMIM10L1 S100A10 PRH1-TAS2R14 ZNF362 TCERG1 CUL1 C12orf57 ABCB6 USP3 ROGDI FAM117B PERP
MTHFD1 CDK12 WAC TSC22D3 SOD2 NAXE ARL8A ZNF574 SLC25A28 SKIL ZNFX1 DPY19L3 CCNB2 ZNF443 SARAF KRABD5 ZFP91 SMG9 LPXN DHX9 TPCN1 RPS21 RILP RBM12B DRC10
EPC2 ZNF398 XRN2 PHGDH CTCF MTRFR STK40 SPAG9 SLC25A42 FAM133B ADD1 TSEN54 SCAND1 CASKIN2 ZNF671 TSC22D1 SMURF1 SLC36A4 PHTF1 HSCB CHEK2 CEP63 ANAPC13 DALRD3 C1orf56
ZNF425 ARHGEF1 WDR62 THAP8 RGS10 SOX4 NTMT1 KANSL1L EIF4B ZNF23 MYH9 ORAI3 HSPB1 TMEM87B GPN3 FAM216A PHIP B4GAT1 SFN IER5 YTHDC1 BPTF YWHAQ TRIM52 OVCA2
MSH6 MED26 MAPK8IP3 FAM86B2 BAZ2A SCO2 CEMP1 TSPOAP1 CPT2 SCG5 ARID1A SYT1 PPP2R5C GLE1 TPM4 POM121 CD74 TICRR NDUFA6 EIF3M RUNX1 RPL32 TM9SF3 MTHFD1L FBXO34
RTN4 OSBPL8 GGA2 RBM3 IGF2R JMJD8 ZNF497 WBP1 UFL1 NME3 MCMBP KHK XPO6 GNAS AP2S1 UTP4 NCOA7 DERPC CSDE1 CHTF8 TLK1 LRPPRC CCN1 APBB1IP YEATS4

Factor: LEO1 (LEO1 component of Paf1/RNA polymerase II complex)
